Set: BIOCARTA_NUCLEARRS_PATHWAY
Species: Homo sapiens
Database: MSigDB 2026.2.Hs, BioCarta pathways
Description: Nuclear Receptors in Lipid Metabolism and Toxicity. Nuclear receptors are transcription factors that are activated upon binding to its ligands. Initially, they had been classified as classic endocrine nuclear hormone receptors and orphan receptors. However, further studies have led to the identification of lipid ligands for some of these adopted orphan receptors, which are responsible for lipid metabolism, storage or elimination. One of the characteristics of these receptors is that they act by forming heterodimers with retinoid X receptor (RXR). The receptors include peroxisome proliferators-Activated receptors (PPARs) for fatty acids, liver X receptor (LCR) for oxysterols, Farnesoid X receptors (FXR) for bile acids and steroid xenobiotic receptor/X receptor (SXR/PXR or Nsil2) for xenobiotics. Other orphan receptors also require RXR for its functions are vitamin D receptor (VDR) for vitamin D and retinoic acid receptor (RAR) for retinoid acids, although these receptors are not involved in lipid metabolism. Upon binding to various ligands, three classes of proteins are synthesized including lipid binding proteins, the ATP-binding cassette (ABC) transporters and cytochrome P450 member proteins which catalyzes lipid anabolism, metabolism and elimination. In addition to lipid metabolism, some members of the cytochrome P450 family genes are responsible for activation of procarcinogens, detoxification of environmental toxins and metabolism of drugs and xenobiotics. In particular, CAR, Nsil2 and recently identified VDR are important in up-regulation of these cytochromes. Of all the human cytochrome P450 genes, only a few CYP1A2, CYP2C9, CYP2C19, CYP2D6, CYP2E1 and CYP3A4 account for most toxicity effects, specifically CYP3A is responsible for clearing approximately half of the clinically prescribed drugs. For instance, acetaminophen, one of the most commonly used drug, is toxic in high doses due to the activation of CAR and the drugs subsequentconversion to acetyl-p-benzoquinone imine (NAPQI) by CYP1A2, CYP2E1 and CYP3A.

Members (34):
VDR, ABCC2, RARA, ABCD3, NR1I2, CYP2E1, NR0B2, ABCD2, CYP3A4, PPARD, CYP2B6, NR1H3, CYP27B1, CYP1A2, ABCG5, CYP26A1, RARB, NR1H4, CYP24A1, ABCB11, CYP4A11, RARG, ABCG1, ABCB1, ABCC3,
CYP4B1, CYP8B1, ABCB4, CYP4A22, CYP2C9, ABCA1, NR1I3, PPARA, PPARG
